Gene list: 3a,7a,12a-Trihydroxy-5b-cholestanoic acid
Species: Homo sapiens
Database: Harmonizome dataset HMDB Metabolites of Enzymes
Link: http://www.hmdb.ca/metabolites/HMDB03873
Set type: metabolite
Association: protein-metabolite associations by manual literature curation
Measurement: association by literature curation

Genes (11):
ABCB11, ABCC3, CYP27A1, FABP6, SLC10A1, SLC10A2, SLC27A5, SLCO1A2, SLCO1B1, SLCO1B3, SLCO4A1
